microRNA set: NONMMUG020040
Species: Mus musculus
Database: miEAA, NPInter precursor

microRNAs (1):
mmu-mir-145a
